positive regulation of neurotransmitter uptake
Rattus norvegicus, Gene Ontology annotations

Any process that activates or increases the frequency, rate or extent of the directed movement of a neurotransmitter into a neuron or glial cell.

Identifier: GO:0051582
Synonyms: positive regulation of neurotransmitter import; up regulation of neurotransmitter uptake; up-regulation of neurotransmitter uptake; upregulation of neurotransmitter uptake
Parent terms: is a regulation of neurotransmitter uptake; is a positive regulation of neurotransmitter transport
Regulates: positively regulates neurotransmitter uptake
Child terms with annotated genes: positive regulation of dopamine uptake involved in synaptic transmission (3); positive regulation of glutamate uptake involved in transmission of nerve impulse (2)
Aspect: biological process
Evidence codes: IEA electronic annotation; ISO sequence orthology

Genes annotated directly (1):
- Prkn (parkin RBR E3 ubiquitin protein ligase): involved in, IEA; ISO

Further genes annotated to more specific terms (5):
Drd2, Itgb1, Nat8l, Rab3b, Slc17a8
